Abnormal metaphyseal trabeculation
Homo sapiens, Human Phenotype Ontology gene annotations

An abnormality of the pattern of trabecula (small interconnecting rods of bone) in a metaphyseal region of bone.

Identifier: HP:0005089
Parent terms: is a Abnormal metaphysis morphology
Child terms with annotated genes: Absent primary metaphyseal spongiosa (1); Coarse metaphyseal trabecularization (25)

Genes with this phenotype in their diseases (1):
- LIFR (LIF receptor subunit alpha): Stüve-Wiedemann syndrome 1 (OMIM:601559)

Further genes annotated to more specific terms (25):
TNFRSF11A, NOTCH2, VDR, DKC1, TRPV4, TNFRSF11B, TERT, SLC29A3, USB1, NOP10, WRAP53, TERC, AXIN1, RTEL1, NPM1, TCIRG1, TINF2, CTC1, PARN, PLCB3, NHP2, CTNNB1, TYMS, AMER1, ACD
